# Gtr1-Gtr2 GTPase complex

Organism: Danio rerio
Source: Gene Ontology annotations
Aspect: cellular component
Evidence codes: IBA biological aspect of ancestor

A heterodimer GTPase complex. In S. cerevisiae, this complex contains Gtr1p and Gtr2p proteins.

Genes annotated directly (2):
- rragcb (Ras-related GTP binding Cb): part of, IBA
- rragd (ras-related GTP binding D): part of, IBA

Identifier: GO:1990131
Parent terms: is a GTPase complex
